Relations of Homo sapiens ARHGEF5 in MSigDB transcription factor motif sets, through Pathway Commons

ARHGEF5 has its expression controlled by REPIN1; TCF12; VDR.